Organism: Homo sapiens
Source: DisGeNET, curated associations
Class: Neoplastic Process

Associated genes (163):
- TP53: score 0.40; CTD; 2 papers
- FN1: score 0.35; CTD; 1 papers
- CSF3: score 0.33; CTD; 1 papers
- TSHR: score 0.33; CTD; 1 papers
- EGFR: score 0.31; CTD; 1 papers
- FHIT: score 0.31; CTD; 1 papers
- EPCAM: score 0.31; CTD; 1 papers
- MET: score 0.31; CTD; 1 papers
- PTEN: score 0.31; CTD; 1 papers
- RBP1: score 0.31; CTD; 1 papers
- STAT3: score 0.31; CTD; 1 papers
- TP63: score 0.31; CTD; 1 papers
- ACTB: score 0.30; CTD; 1 papers
- ACTG1: score 0.30; CTD; 1 papers
- ACTN4 (actinin alpha 4): score 0.30; CTD; 1 papers
- ADCY5: score 0.30; CTD; 1 papers
- ALCAM: score 0.30; CTD; 1 papers
- ANXA1: score 0.30; CTD; 2 papers
- ANXA4: score 0.30; CTD; 1 papers
- AQP1: score 0.30; CTD; 1 papers
- RHOA: score 0.30; CTD; 1 papers
- ATP7B: score 0.30; CTD; 2 papers
- CCND1: score 0.30; CTD; 4 papers
- BCL2: score 0.30; CTD; 1 papers
- BCL2L1: score 0.30; CTD; 1 papers
- BRCA1: score 0.30; CTD; 1 papers
- CAPZB: score 0.30; CTD; 1 papers
- KYAT1: score 0.30; CTD; 1 papers
- CCNH: score 0.30; CTD; 1 papers
- SCARB1: score 0.30; CTD; 1 papers
- CDC42: score 0.30; CTD; 1 papers
- CDH1: score 0.30; CTD; 3 papers
- CDK4 (cyclin dependent kinase 4): score 0.30; CTD; 2 papers
- CDS1: score 0.30; CTD; 1 papers
- CNN3: score 0.30; CTD; 1 papers
- COL5A1: score 0.30; CTD; 1 papers
- CSF2: score 0.30; CTD; 1 papers
- CSN2: score 0.30; CTD; 2 papers
- CSN3 (casein kappa): score 0.30; CTD; 1 papers
- SLC25A10: score 0.30; CTD; 1 papers
- DBI: score 0.30; CTD; 1 papers
- DES: score 0.30; CTD; 1 papers
- DNMT1: score 0.30; CTD; 1 papers
- DNMT3B: score 0.30; CTD; 1 papers
- DUSP6: score 0.30; CTD; 1 papers
- TYMP: score 0.30; CTD; 2 papers
- S1PR1: score 0.30; CTD; 1 papers
- EEF1A1 (eukaryotic translation elongation factor 1 alpha 1): score 0.30; CTD; 1 papers
- EIF5A: score 0.30; CTD; 1 papers
- ENO1: score 0.30; CTD; 1 papers
- EPHX1 (epoxide hydrolase 1): score 0.30; CTD; 1 papers
- ESR1: score 0.30; CTD; 2 papers
- ESR2: score 0.30; CTD; 1 papers
- FABP4: score 0.30; CTD; 1 papers
- ACSL1: score 0.30; CTD; 1 papers
- EFEMP1: score 0.30; CTD; 1 papers
- GATA3: score 0.30; CTD; 1 papers
- GATM: score 0.30; CTD; 1 papers
- GGT1: score 0.30; CTD; 1 papers
- GNAI2: score 0.30; CTD; 1 papers
- GSS: score 0.30; CTD; 1 papers
- GSTP1 (glutathione S-transferase pi 1): score 0.30; CTD; 1 papers
- GSTT1: score 0.30; CTD; 1 papers
- HBA1: score 0.30; CTD; 1 papers
- HIF1A: score 0.30; CTD; 1 papers
- HNRNPA1: score 0.30; CTD; 1 papers
- HRAS: score 0.30; CTD; 1 papers
- ID3: score 0.30; CTD; 1 papers
- ID4: score 0.30; CTD; 1 papers
- IL6ST: score 0.30; CTD; 1 papers
- INSIG1: score 0.30; CTD; 1 papers
- KRAS: score 0.30; CTD; 2 papers
- KRT5: score 0.30; CTD; 1 papers
- STMN1: score 0.30; CTD; 1 papers
- LGALS7: score 0.30; CTD; 1 papers
- LPL: score 0.30; CTD; 1 papers
- MDH2 (malate dehydrogenase 2): score 0.30; CTD; 1 papers
- KITLG: score 0.30; CTD; 1 papers
- MGP: score 0.30; CTD; 2 papers
- MIF (macrophage migration inhibitory factor): score 0.30; CTD; 1 papers
- MT-CO1: score 0.30; CTD; 1 papers
- MYC: score 0.30; CTD; 1 papers
- NDN: score 0.30; CTD; 1 papers
- OXT (oxytocin/neurophysin I prepropeptide): score 0.30; CTD; 1 papers
- PEBP1 (phosphatidylethanolamine binding protein 1): score 0.30; CTD; 1 papers
- FURIN: score 0.30; CTD; 2 papers
- PDGFA: score 0.30; CTD; 2 papers
- PGAM1 (phosphoglycerate mutase 1): score 0.30; CTD; 1 papers
- PGR: score 0.30; CTD; 1 papers
- ABCB1: score 0.30; CTD; 1 papers
- PHB1: score 0.30; CTD; 1 papers
- PIK3R1 (phosphoinositide-3-kinase regulatory subunit 1): score 0.30; CTD; 1 papers
- PKM: score 0.30; CTD; 1 papers
- PLAUR: score 0.30; CTD; 1 papers
- PPARA: score 0.30; CTD; 1 papers
- PRLR: score 0.30; CTD; 2 papers
- PSMA4: score 0.30; CTD; 1 papers
- PSME1: score 0.30; CTD; 1 papers
- PTBP1: score 0.30; CTD; 1 papers
- PTGS1: score 0.30; CTD; 1 papers
- PTGS2: score 0.30; CTD; 1 papers
- PTN: score 0.30; CTD; 1 papers
- RAN: score 0.30; CTD; 2 papers
- RASA1: score 0.30; CTD; 1 papers
- RASGRF2 (Ras protein specific guanine nucleotide releasing factor 2): score 0.30; CTD; 1 papers
- RB1: score 0.30; CTD; 1 papers
- RBP4 (retinol binding protein 4): score 0.30; CTD; 1 papers
- RCN1: score 0.30; CTD; 1 papers
- RPL3: score 0.30; CTD; 1 papers
- RPL6: score 0.30; CTD; 1 papers
- RPS14: score 0.30; CTD; 1 papers
- S100A6: score 0.30; CTD; 1 papers
- SCD: score 0.30; CTD; 2 papers
- SELENOP: score 0.30; CTD; 2 papers
- SRSF2: score 0.30; CTD; 1 papers
- SGK1: score 0.30; CTD; 1 papers
- SLC12A2: score 0.30; CTD; 1 papers
- SNCG: score 0.30; CTD; 1 papers
- SNRPD3: score 0.30; CTD; 1 papers
- SOD2: score 0.30; CTD; 2 papers
- SOX9: score 0.30; CTD; 1 papers
- STAT5A: score 0.30; CTD; 3 papers
- PRDX2: score 0.30; CTD; 1 papers
- TF (transferrin): score 0.30; CTD; 2 papers
- TGFB1: score 0.30; CTD; 1 papers
- TGFBR2: score 0.30; CTD; 1 papers
- THRSP: score 0.30; CTD; 1 papers
- TKT: score 0.30; CTD; 1 papers
- TLE4: score 0.30; CTD; 1 papers
- TLR4: score 0.30; CTD; 1 papers
- TPM3: score 0.30; CTD; 2 papers
- TRPS1: score 0.30; CTD; 1 papers
- UBE2I: score 0.30; CTD; 1 papers
- UCP2: score 0.30; CTD; 1 papers
- VHL: score 0.30; CTD; 1 papers
- EZR: score 0.30; CTD; 1 papers
- XDH: score 0.30; CTD; 1 papers
- YWHAZ: score 0.30; CTD; 1 papers
- CASK: score 0.30; CTD; 1 papers
- VAMP8: score 0.30; CTD; 1 papers
- URI1: score 0.30; CTD; 1 papers
- LIN7A: score 0.30; CTD; 1 papers
- TSC22D1: score 0.30; CTD; 1 papers
- MPZL1: score 0.30; CTD; 1 papers
- TP53I3: score 0.30; CTD; 1 papers
- GDA: score 0.30; CTD; 1 papers
- MRC2: score 0.30; CTD; 1 papers
- BASP1: score 0.30; CTD; 1 papers
- MERTK: score 0.30; CTD; 1 papers
- SPINT2: score 0.30; CTD; 1 papers
- PLK2: score 0.30; CTD; 1 papers
- CORO1A: score 0.30; CTD; 1 papers
- PADI4: score 0.30; CTD; 1 papers
- LY96: score 0.30; CTD; 1 papers
- NSMF: score 0.30; CTD; 1 papers
- G0S2: score 0.30; CTD; 1 papers
- ANGPTL4: score 0.30; CTD; 1 papers
- LSR: score 0.30; CTD; 2 papers
- ACKR3: score 0.30; CTD; 1 papers
- KRT71: score 0.30; CTD; 1 papers
- TMEM37 (transmembrane protein 37): score 0.30; CTD; 1 papers
- TUBB2B: score 0.30; CTD; 1 papers
- GLYCAM1: score 0.30; CTD; 1 papers

Disease: Anaplastic carcinoma
UMLS: C0205696
